GO term: cellular response to hepatocyte growth factor stimulus
Species: Sus scrofa
Database: Gene Ontology annotations
Description: Any process that results in a change in state or activity of a cell (in terms of movement, secretion, enzyme production, gene expression, etc.) as a result of a hepatocyte growth factor stimulus.
Identifier: GO:0035729
Synonyms: cellular response to HGF stimulus
Parent terms: is a response to hepatocyte growth factor; is a cellular response to growth factor stimulus
Aspect: biological process
Evidence codes: IEA electronic annotation; ISS sequence or structural similarity

Genes annotated directly (3):
- VIL1 (villin 1): involved in, IEA; ISS
- NRP1 (neuropilin 1): involved in, IEA
- HGF (hepatocyte growth factor): involved in, IEA
